# PMC8566230-41388 2021 2018 MOESM3 ESM.xlsx-Cluster1 Witn MYCN DEGs-Gene MYCN

Organism: Homo sapiens
Source: Enrichr library Rummagene transcription factors
Set type: gene sets mined from supplementary tables of open-access papers
Resource: https://rummagene.com/

Genes (172):
ABL1, ABL2, AKT1, AKT2, ALK, ANGPT1, ANGPT2, ANGPTL7, ANXA1, APP, ARHGDIB, AXL, BID, BLK, BTK, C5, CAMP, CGA, CNTFR, CRK, CRKL, CSF2RB, CSF3, CSF3R, CSK,
CTSG, DCC, DDR2, EGFR, EPHA2, EPOR, ERBB3, ERBB4, F2, FER, FES, FGA, FGB, FGF1, FGF3, FGF4, FGF5, FGF6, FGF8, FGF9, FGFR1, FGFR2, FGFR3, FGFR4, FGG,
FGR, FLT1, FLT3, FLT3LG, FN1, FRK, FSHB, GCG, GHR, GRB10, GRB2, GUCA2A, GUCA2B, HCK, HTT, ICAM1, IGF1R, INSL3, INSR, ITK, JAK1, JAK2, JAK3, KDR, KIT,
LCK, LGALS1, LGALS3, LGALS3BP, LIF, LTK, LYN, MAPK1, MAPK10, MAPK11, MAPK12, MAPK13, MAPK14, MAPK3, MAPK4, MAPK6, MAPK7, MAPK8, MAPK9, MATK, MERTK, MET, MMP1, MMP13, MTOR,
MUSK, NCAM1, NCAM2, NCAN, NDP, NRCAM, NTRK1, NTRK2, NTRK3, PDGFRB, PIK3C2A, PIK3C2G, PIK3C3, PIK3CB, PIK3CG, PPBP, PROC, PSAP, PTH, PTHLH, PTK2, PTK2B, PTK6, PTK7, PTN,
PTPN11, PTPN6, RAC1, RAC2, RAC3, RARRES2, RET, RGS2, ROBO1, ROR1, ROR2, RYK, SELPLG, SH2B1, SH2B2, SH2B3, SH3BP2, SHC1, SHC3, SLA, SOCS2, SOCS3, SOCS5, SOCS6, SORL1,
SPP1, SRC, STAT2, STAT3, STAT4, STAT6, SYK, TEC, TEK, THPO, TIE1, TRH, TSHB, TXK, TYK2, TYRO3, VAV1, VAV2, VCAM1, WIF1, YES1, ZAP70

Study: PMC8566230
